Disease: Asthenopia
Species: Rattus norvegicus
Database: Rat Genome Database disease ontology annotations
Description: Term generally used to describe complaints related to refractive error, ocular muscle imbalance, including pain or aching around the eyes, burning and itchiness of the eyelids, ocular fatigue, and headaches.
Identifier: DOID:9003610
Synonyms: accommodative strain; Eye Fatigue; Eyestrain; visual fatigue
Parent terms: is a eye disease
Evidence codes: ISO sequence orthology

Genes annotated directly (1):
- Il10 (interleukin 10): ISO PMID:20415740
